GO term: positive regulation of stem cell population maintenance
Species: Macaca mulatta
Database: Gene Ontology annotations
Description: Any process that activates or increases the frequency, rate or extent of stem cell population maintenance.
Identifier: GO:1902459
Synonyms: up regulation of stem cell maintenance; up-regulation of stem cell maintenance; upregulation of stem cell maintenance
Parent terms: is a positive regulation of developmental process; is a positive regulation of multicellular organismal process; is a regulation of stem cell population maintenance
Regulates: positively regulates stem cell population maintenance
Child terms with annotated genes: positive regulation of somatic stem cell population maintenance (1)
Aspect: biological process
Evidence codes: IEA electronic annotation

Genes annotated directly: involved in, IEA (5):
SIRT6, DSG2, REST, BCLAF3, PRDM14

Further genes annotated to more specific terms (1):
TP63
